Relations of Homo sapiens CHST1 in curated interaction databases, through Pathway Commons

CHST1 interacts with GPX8 (IntAct/BioGRID) [PMID 32296183]; LMNA (BioGRID) [PMID 24623722]; SFN (IntAct/BioGRID/HPRD) [PMID 16189514]; SNU13 (IntAct/BioGRID) [PMID 21988832]; STOM (IntAct/BioGRID) [PMID 32296183].